nuclear inclusion body
Homo sapiens, miEAA, miRPathDB GO Cellular component mature

microRNAs (5):
- hsa-miR-106b-3p
- hsa-miR-1914-3p
- hsa-miR-4504
- hsa-miR-4536-5p
- hsa-miR-5194
